# polyprenyldihydroxybenzoate methyltransferase activity

Organism: Saccharomyces cerevisiae S288C
Source: Gene Ontology annotations
Aspect: molecular function
Evidence codes: IBA biological aspect of ancestor; IEA electronic annotation; IMP mutant phenotype; NAS non-traceable author statement; RCA reviewed computational analysis

Catalysis of the reaction: a 3,4-dihydroxy-5-all-trans-polyprenylbenzoate + S-adenosyl-L-methionine = a 3-methoxy,4-hydroxy-5-all-trans-polyprenylbenzoate + S-adenosyl-L-homocysteine + H+.

Genes annotated directly (1):
- COQ3 (hexaprenyldihydroxybenzoate methyltransferase): enables, IMP PMID:1885593; IEA; IBA; RCA (part of biosynthetic process; occurs in cytosol; has input 3-hexaprenyl-4,5-dihydroxybenzoate; has input S-adenosyl-L-methionine zwitterion; has output hydron); 1 more

Complexes and other annotated entities (1):
- CoQ biosynthetic complex: enables, NAS PMID:10419476

Identifier: GO:0010420
Synonyms: 3,4-dihydroxy-5-polyprenylbenzoic acid O-methyltransferase activity
Parent terms: is a S-adenosylmethionine-dependent methyltransferase activity
